# carbon-nitrogen ligase activity, with glutamine as amido-N-donor

Organism: Rattus norvegicus
Source: Gene Ontology annotations
Aspect: molecular function
Evidence codes: IEA electronic annotation

Catalysis of the transfer of the amide nitrogen of glutamine to a substrate. Usually composed of two subunits or domains, one that first hydrolyzes glutamine, and then transfers the resulting ammonia to the second subunit (or domain), where it acts as a source of nitrogen.

Genes annotated directly (1):
- Gatb (glutamyl-tRNA amidotransferase subunit B): enables, IEA

Further genes annotated to more specific terms (7):
Cps1 Nadsyn1 Asns Cad Pfas Gmps Qrsl1

Identifier: GO:0016884
Parent terms: is a ligase activity, forming carbon-nitrogen bonds
Child terms with annotated genes: GMP synthase (glutamine-hydrolyzing) activity (1); NAD+ synthase (glutamine-hydrolyzing) activity (1); asparagine synthase (glutamine-hydrolyzing) activity (1); carbamoyl-phosphate synthase (glutamine-hydrolyzing) activity (2); phosphoribosylformylglycinamidine synthase activity (1); glutaminyl-tRNA synthase (glutamine-hydrolyzing) activity (2)
